primitive hemopoiesis (GO:0060215)
Homo sapiens, miEAA, GO Annotations indirect mature

microRNAs (40):
- hsa-let-7b-5p
- hsa-let-7f-5p
- hsa-miR-1227-3p
- hsa-miR-1303
- hsa-miR-186-5p
- hsa-miR-1972
- hsa-miR-30a-3p
- hsa-miR-3116
- hsa-miR-3652
- hsa-miR-3690
- hsa-miR-4252
- hsa-miR-4430
- hsa-miR-4505
- hsa-miR-4638-3p
- hsa-miR-4650-5p
- hsa-miR-4740-3p
- hsa-miR-4793-3p
- hsa-miR-508-5p
- hsa-miR-5089-5p
- hsa-miR-510-5p
- hsa-miR-517a-3p
- hsa-miR-517b-3p
- hsa-miR-517c-3p
- hsa-miR-5787
- hsa-miR-615-3p
- hsa-miR-619-5p
- hsa-miR-6501-3p
- hsa-miR-6504-3p
- hsa-miR-6506-5p
- hsa-miR-6512-3p
- hsa-miR-6720-5p
- hsa-miR-6778-3p
- hsa-miR-6807-5p
- hsa-miR-6842-3p
- hsa-miR-6849-3p
- hsa-miR-6863
- hsa-miR-7151-3p
- hsa-miR-766-3p
- hsa-miR-7703
- hsa-miR-98-5p
